# CEBPB 21427703 ChIP-Seq 3T3-L1 Mouse

Organism: Mus musculus
Source: Enrichr library ChEA 2022
Set type: target genes near binding peaks of a transcription factor in ChIP experiments
Resource: https://maayanlab.cloud/chea3/

Genes (1531):
Sec22b, Mef2d, Gsg1, Bmp8b, Ift80, Cd9, Samhd1, Teddm1a, Spred2, Drc10, Man2a1, Rab20, Ttc21b, Hnrnpa2b1, Ppp2r5a, Npb, Nqo2, Stat1, Tmem106b, Igsf3, Pdss1, Adam33, Angptl4, Itga5, Tnrc6c,
Uchl5, Plk4, Pygb, Ppbp, Actr3, Il15, Vgll3, Fgfrl1, Fam13c, Ostm1, Fis1, Fau, Polr1d, Apod, Emp2, Cstb, Adnp2, Arl5a, Stx2, Tmem33, Ctbs, Hipk3, Tmem53, Dctn3, Slc17a4,
Il18rap, Atf4, Dcun1d3, Gpr153, Sh3bp4, Myo1b, Capza2, Spop, Foxo3, Ralgapa2, Ilk, Mrc2, Cobll1, Pex16, Chst5, Isca1, Tmem151b, Foxp1, Cyp26a1, Bbs5, Letm2, Slc19a2, Adora2b, Setd6, Skil,
Pcdh18, Mr1, Sema4c, Nfe2l1, Rnf149, Sumo1, Plekhh2, Acvr2a, Mdm2, Sec16a, Cd53, Adm, Gpr137b, Slc32a1, Tbl1xr1, Cul2, Bag2, Gpam, Aen, Gla, Otud7b, Mmp19, Htra2, Snx21, Chac1,
G6pc3, Svep1, Phlpp2, Gas2, Lonrf1, Mtr, Fut7, Ppargc1a, Clec3b, Fam120a, Klf3, Dstn, Thap6, Pdhx, Zfpm2, Tmem87b, Slc48a1, Arpc5, Clcn6, Rps3a1, Med25, Hsf2bp, Git2, Lima1, Il2,
Cdca4, Fndc3b, Tbc1d13, Nr5a1, Sms, Cp, Fcho2, Adam12, Cdc42ep1, Mogs, Tubgcp5, Ap3m2, Cd302, Anxa2, Depdc5, Slc25a4, Irx5, Slc17a5, Csnk1a1, Cit, Prpsap1, Atxn7, Rnd3, Ces1g, Sbf2,
Slc18a1, Nr2c2, Tgfbi, Sptlc2, Lrrc4c, Cnga2, Lgr4, Trim39, Pycr1, Cxcl12, Cep170, Eif4g2, Ppard, P2rx4, Napepld, Lpp, Il18r1, Dlc1, Dysf, Il1rl1, Eid2b, Trib1, Atp6v0e2, Igfbp6, Hdac7,
Herc6, Tspan3, Cry1, Fhod1, Mcm3, Irf2bp2, Fndc3a, Loxhd1, Pgpep1l, Snd1, Tekt2, Usp18, Kdm6b, Snrk, Cytip, Nfat5, Dact1, Rab5b, Meis2, Btbd2, Col5a1, Hdac1, Ndufaf4, Prkar1a, Acad10,
Il34, Gns, Tmem11, Slc20a1, Zmiz1, Tbccd1, Mrpl11, Nenf, Smad7, Tmem212, Cenpa, Dab2ip, Pthlh, Farp1, Arhgap12, Fcgrt, Prkce, Ssr1, Abcf2, Uqcrh, Scarb1, Crlf2, Ptp4a2, Eepd1, Afg3l2,
Caprin1, Dnajc27, Rpusd2, Anln, Dagla, Idi1, Slc41a1, Ung, Gli3, Orai2, Sp3, Nsmaf, Sncb, Rab33b, Tmem72, Ube2d2a, Epn2, Msn, Bgn, Hat1, Ranbp9, Traf3ip2, Extl3, Nrbf2, Plk3,
St6galnac6, Ift70b, Ube2e2, Ppp4r1, Tm7sf3, Atp1a3, Tnip2, Per3, Pde6h, Slc44a1, Angpt4, Edn1, Mtpn, B4galt1, Txnip, Elmo2, Prss27, Nhlrc2, Cdc40, Ggta1, Mpp7, Hnrnpl, Lrp2bp, Bcl10, Sars2,
Mrgprf, Gpihbp1, Brip1, Dact2, Mrgprg, Cnot1, Afap1, Ilf2, Wdr62, Tmem107, Cpa2, Stard10, Rnpep, Gstt1, Myl12b, Slc38a2, Ticam1, Txndc12, Npepps, S1pr1, Gclc, Mef2a, Zcchc24, Krt80, Pim3,
Endou, Terf2, Cdc14a, Tln1, Ubox5, Rabepk, Osbpl1a, Pm20d1, Dhrs7, Sned1, Sdc4, Aff3, Zeb2, Met, Clptm1, Osbpl8, Josd2, Fmnl2, Wnt4, Olfml2b, Eif2s2, Ralgds, Notch1, Lamc1, Baiap2,
Hsph1, Cdnf, Acvr1b, Txndc11, Timp4, Enpp5, Rpsa, Clk4, Esyt1, Efemp2, Cdh11, Hsd17b7, Samd12, Tnfrsf1a, Slc33a1, Rbm38, Mthfd1l, Ak1, Dpy19l4, Lce6a, Xrn2, Kdm4b, Rhbdf2, Arl4c, Thbd,
Tslp, Spred1, Vps13c, Nat10, R3hdm1, Camk2n2, Ugdh, Klf15, Wfdc12, Apbb1ip, Nbr1, Mad2l2, Traf5, Wdfy1, Rpl39, Chpf, Gda, Pogz, Megf9, Nrn1, Ldhb, Pla2g15, Ugt1a9, Mthfd2l, Bnip1,
Ei24, Nup35, Ppp1r15b, Tsc22d3, Acad9, Tgfbrap1, Bnipl, Cdc45, Hopx, Fam43a, Mdm4, Swap70, Zfand2b, Rabggta, Krt13, Runx1t1, Larp6, Cttnbp2nl, Ythdc2, Trim8, Rpl13, Cep68, Prune2, Grem2, Aox1,
Tpd52l2, Creld1, Eif2b5, Prlhr, Nedd9, Elmod2, Tmem50a, Fmc1, Reep5, Ppp2r5b, Fryl, Agpat2, Fibin, Aqp9, Cdk19, Mynn, Cd109, Irf2, Man2a2, Nit1, Pxk, Dynlrb1, Tnfsf9, Fnbp4, Pdzd9,
Tpr, Pard3, Pdcd4, Wnt6, Rps6kb1, Arsj, Degs1, Nt5dc3, Paqr5, Usp36, Tle3, Smad5, Lifr, Samd9l, Cib4, Ereg, Wbp2, Slc44a3, Apba1, Ube2d1, Polr3e, Dbi, Nr2f2, Psmb2, Trim7,
Ankrd17, Lpl, Sik3, Samd14, Nfkbiz, Psmd5, Cask, Slc1a5, Reck, Itih1, Wipi1, Zyx, Calml4, Wdr89, Ninl, Adam17, Gdf5, Thrsp, Aldh3a1, Epm2a, Pgam2, Rps11, Itga1, Klhdc10, Hjurp,
Ldb1, Capn2, Pik3cb, Fbxo43, Hdac4, Rnf24, Trip6, Cx3cl1, Cblb, Ddx3x, Trafd1, Osbpl3, Ltbr, Rbm33, Trappc5, Glis1, Unc5b, Pgf, Ptgfr, Pgm2, Prkg2, Atf3, Sntb2, Usp6nl, Alkbh5, Cebpg,
Pcdhgc3, Nkain4, Canx, Itih4, Ltbp1, Tmem150a, Dpep1, Znrf1, Paip2b, Zbtb7a, Armc1, Cep120, Pkig, Gcnt2, Trim41, Tecpr1, Pknox2, Scrn2, Snrpg, Bdnf, Acaca, Snx12, Gtpbp2, Veph1, Enpp3,
Fcer1g, Trim11, Ddx49, Triobp, Elovl1, Tram2, Mvd, Mbnl2, Hmgcll1, Tekt3, Asb8, Orai1, Cxcl9, Zfyve27, Lclat1, Gtpbp1, Nmt1, Wwtr1, Acta2, Tesk2, Cenpb, Ndrg1, Cer1, Gem, Optc,
Phgr1, Mpg, Uqcr11, Bcl6, Pparg, Herpud1, Rgma, Steap2, Nek7, Hbp1, Kbtbd11, Ell, Tle1, Mettl9, Pdp1, Sec23a, Prg4, Phlpp1, Shc1, P2rx3, Ccr9, Fcgr2b, Alg11, Il6, St3gal2,
Psmb6, Atp6v1a, Cacna1g, Frrs1, Brpf1, Prkab1, Ttf1, Zcchc2, Nfx1, Sh3rf1, Stil, Kctd7, Cotl1, Rb1, Tmem185b, Snrpf, Clic6, Echdc3, Vamp5, Sh3gl1, Mtnr1a, Ep300, Gpt2, Pnpla2, Dclk1,
Selenbp1, Tead1, Csde1, Abl1, Sigmar1, Snx7, E2f1, Dpp9, Otud6a, Rab40c, Scml4, Prmt5, Atp1a1, Rhof, Nfia, Mttp, Zbtb48, Aktip, Shoc2, Bdkrb1, Rexo1, Mbd6, Tnfaip3, Acot4, Adipoq,
Rcan1, Mgat1, Bmp2k, Surf4, Tmbim6, Pmepa1, Erap1, Irak1bp1, Fbl, Ncor2, Ppm1k, Bmf, Bod1, Shroom3, Ccl11, P2ry10, Necap2, Insr, Rrp15, Ptx3, Shmt2, Cdh3, Ifitm3, Acat1, Stam,
Sesn2, Rufy1, Atrnl1, Arl8b, Mamdc2, Pnp, Eya1, Dusp1, Dnajb6, Dbnl, Fbln2, Sin3a, Ctcf, Cd320, Rnf128, Nlrp3, Cdc42, Gins1, Pdgfc, Hnrnph1, Acacb, Mrfap1, Gypc, Rac1, Slc25a29,
Fkbpl, Tlr2, Eps8, Lmcd1, Znhit6, Pfn2, Gfi1b, Vopp1, Ang, Abcc1, Aasdhppt, Acss2, Irs1, Vps26a, Syde2, Cldn3, Vstm2a, Lect2, Zfp512b, Map3k1, Aspm, Slain2, Pdgfrl, Dcun1d1, Aven,
Psmb3, Dguok, Acsl5, Clpb, Clic4, Fam111a, Tcirg1, Stx16, Fcrlb, Ier2, Plbd1, Adam23, Col12a1, Plekhf2, R3hdml, Postn, Cd44, N4bp1, Zfand3, Oat, Fbxo11, Mb, Eif3a, Bcar1, Pex14,
Ubr3, Sucnr1, Larp1, Bhlhe40, Rhobtb3, Dnaja2, Syncrip, Tm4sf1, Nat8, Dbndd1, Anxa1, Naf1, Rhoq, Hlx, Spen, Sgcd, Ip6k3, Rsad2, Ddi2, Prdx6, Fth1, Rtkn, Micall2, Slc30a4, Glis3,
Rrbp1, Bahcc1, Efcab5, Lox, Rnf19a, Sh3glb1, Vamp8, Ptbp1, Tom1, Rbm12, Zxdc, Hspa5, Scn7a, Cabp2, Arpc2, Rgl1, Rreb1, Rtn3, Gstm1, Zdhhc24, Glt8d2, Gnl2, Ube2g2, Mrpl21, Jun,
Eif3c, Nqo1, Tbc1d20, B9d2, Stard5, Asph, Exoc6b, Gdf11, Tank, Plvap, Relt, Prss35, Id3, Idh2, Etv6, Smarcd2, Slc29a3, Arrdc4, Psmd4, Zmynd11, Them4, Dus1l, Chuk, Sfrp2, Aldh4a1,
Dse, Wdr4, Faf2, Tmem50b, Cast, Asb6, Gsto2, Inpp5e, Il1rap, Col3a1, Adamts12, Filip1l, Rtl1, St7, Aldh1a1, Ccdc77, Ubxn7, Tjp1, Bcr, Slc7a11, Cox7a2, Vpreb3, Naa25, Stt3b, Nfatc4,
Col18a1, Pkdcc, Cnot12, Nmnat2, Lefty2, Igfbp3, Rps13, Ccdc34, Slc35d1, Tex261, Mapk14, Clip1, Efnb2, Nuak2, Acvr1, Esrp2, Tuba1c, Ankmy1, Rpl18, Fam168a, Adra1d, Dag1, Flnb, Calcrl, Herc3,
Usp8, Qpct, Rpia, Mthfd2, Unc5c, Serpinh1, Robo3, Nus1, Usp33, Smyd3, Lrrc61, Srd5a3, Sidt2, Ppt1, Col6a2, Slc11a2, Hs2st1, Fbln5, Pdzrn3, Lasp1, Ablim2, Apoc1, Cdc34, Arpc1b, Stau1,
Ccdc97, Tmem135, Hes1, Gzf1, Cd2bp2, Gpc6, Ubtf, Leng9, Lpar6, Eif1, Pla2g4a, Snai2, Egln2, Saa2, Hax1, Zmynd8, Ptprs, Fosb, Lcorl, Ss18l1, Tnfaip6, Sh3bp5, Ccdc3, Sycp2, Pptc7,
Ampd2, Tasp1, Slit3, Adipor1, Stx6, Fmo3, Lrp4, Ttc39b, Tmem205, Tspan8, Arid2, Il12b, Ints4, Blzf1, Npr1, Farsb, Clint1, Gngt1, Fhl2, Crbn, Mrpl45, Pcbp1, Rnd1, Bach1, Vim,
Stag1, Rarg, Rhoj, Tm9sf4, Leprot, Eef2k, Shc2, Gin1, Utrn, Tbl1x, Rexo2, Ap2a2, Cic, Dld, Klhl25, Ikbke, Abca9, Noc3l, Med8, Clec12a, Shcbp1, Slc25a18, Bnc2, Polr3gl, Slpi,
Nsun4, Igsf8, Ggnbp2, Wnt9b, Bend3, Mgst2, Cdkn1b, Thumpd3, Fa2h, Capn9, Sipa1l2, Atxn1, Pcmtd1, Slc25a28, Atg16l1, Pdrg1, Kbtbd4, Rgs2, Ptp4a1, Sipa1l3, Prdm11, Cdk8, Elk4, Syne2, Mgst1,
Slc4a4, Nid1, Ltb, Bcl2l1, Itgb2, Denr, Acp2, Nrp2, Art3, Dtymk, Myo18a, Ctxn2, Pmp22, Rpl23, Plac1, Nrip2, Stom, Katnal1, Chid1, Plcg1, Pdgfrb, Cubn, Slc38a12, Pkn3, Cav2,
Angpt1, Ywhab, Znrf2, Tmem140, Rplp2, Hdlbp, Myl6b, Slc25a12, Mmp13, Spryd4, Prickle1, Lemd2, Faim2, Dyrk3, Fbxo32, Zbtb10, Tlr7, Ormdl3, Rpl41, Smad4, Ubb, Ptpmt1, Gtf2ird1, Slc35b4, Trim69,
Rps16, Map3k14, Fbxo31, Cryzl1, Psap, Tinagl1, Cacng6, Psrc1, Ubr5, Rccd1, Fam110c, Ppp1cc, Per2, Tmem38b, Top3a, Sys1, Sfn, Elp3, Smc6, Smg7, Gpr149, Mgst3, Usp39, Sgpp1, Spp1, Gstm2,
Sec61a2, Dtnbp1, Olr1, Ubxn4, Clpp, Dusp14, Mafg, Nsun5, Map1lc3b, Cdc42ep4, Spon2, Cant1, Npvf, Ipmk, Cab39, Inf2, Ccnl1, Stk40, Sfpq, Nr3c2, Hoxd3, Pgd, Ehd1, Mib2, Isg20,
Mtch2, Arl15, Phldb1, Gtf3c6, Arsa, Ralgapb, Arhgap26, Pef1, Hspa14, Hspa9, Pex10, Ccnt2, Cdsn, Zc3h4, Atg10, S100a14, Eif2b2, Acbd6, Nfe2l2, Fam20b, Gng11, Nfib, Mcts2, Ing3, Tcea2,
Eif4e, Nod1, Nucb1, Dennd1a, Aloxe3, Hp1bp3, Cald1, Ccl2, Adam9, Hmg20b, Pten, Faim, Lax1, Ghr, Rwdd3, Nudt13, Fam178b, Klhl12, Aspscr1, Gtf2h5, Kif14, Ctsl, Kif21b, Hoxa2, Top1,
Myc, Il1rl2, Snx9, Bud31, Ift172, Tssk6, Dck, Spocd1, Avp, Mid1ip1, Ensa, Fam13b, Slc67a2, Cdh13, Tcf3, Mapk8ip3, Ptma, Nek6, Fem1a, Erp27, Tnmd, Ptch2, Chn2, Herpud2, Lrp6,
Ghrl, Adamts14, Bms1, Fzd4, Tkt, Hook3, Tsen2, Aldh1l2, Rbms3, Stk25, Htatip2, Sema3a, Slc39a13, Hddc3, Smpd2, Anxa3, Sash1, Slc43a3, Sh3bgrl, Tmx4, Gga1, Nek2, Ppp1r3b, Rab32, Pdgfra,
Wnk1, Rb1cc1, Ercc8, Arhgap24, Gc, Nxt2, Dcun1d2, Soat1, Slc19a1, Rhag, Fah, Capn10, Kcmf1, Fbxl22, Crls1, Spty2d1, Dhrs9, Zc3h12a, Alad, Lrrc17, Ckap2l, Mnt, Furin, Cenpo, Adh7,
Pemt, Rnf13, Nr1h3, Slc22a5, Clp1, Xrcc5, Morf4l1, Cry2, Sh2b2, Pign, Wdr41, Lrig3, Ankrd40, Ttc39c, Jag1, Clca2, Socs5, Ppp2ca, Plekhg3, Arid1a, Foxs1, Arhgef2, Ppl, Atp1b1, Trib2,
Tmc3, Tnc, Tshz3, Bbs12, Gstt2, Orm2, Trim56, Dido1, Hnrnpu, Wdr82, Figla, Atn1, Mxd4, Sema3c, Bcl3, Pcdh7, Abhd11, Commd9, Vcan, Gtf2a1, Jagn1, Lman2, Cxcr2, Get4, Tmigd1,
Jam2, Cyb5r4, Fam117b, Pip5k1a, Brd7, Nagk, Dlk1, Islr, Tfb1m, Metrn, Rab23, Tra2a, Cox7a1, Mmp2, Agt, Slc39a10, Rab11fip2, Krt5, Naalad2, Ssu72, Hirip3, Glyctk, Tnn, Mat2b, Chic2,
Eif4ebp2, Rpp38, Luc7l2, Arhgef10, Frs2, Hcfc1, Rcc2, Coq5, Sp2, Gpr85, Amn1, Gas1, Ube2l6, Zbtb8a, Stim2, Dpt, Sec31b, Hif1a, Rtkn2, Agfg2, Ppp1r3c, Il16, Itgb8, Rcbtb1, Cbx4,
Nbl1, Tmt1b, Slc1a3, Nlrc5, Cdkl4, Shb, Ncf2, Gcnt1, Vasn, Ptgs2, Osr1, Adk, Itpr1, Scamp2, Prelp, Map4k4, Srgap2, Atp11a, Rnase10, Arhgdib, Txndc9, Oaz2, Tssk2, Coro2b, Arid5b,
Fip1l1, Mmadhc, Notch3, Rasgrf1, Morc3, Il17ra, Rhou, Tnfsf8, Olfml3, C1qbp, H6pd, Ifitm2, Picalm, Fdxr, M6pr, Lmod1, Dcn, Cd33, Txndc8, Pan2, Phyhd1, Gsk3b, Dip2b, Pgam1, Sec16b,
Glipr2, Aebp1, Rorc, Cnbp, Snx10, Mocs1, Tnfrsf1b, Slc20a2, Lcmt2, Ccdc126, Plekhh3, Socs1, Neurl3, Zbed3, Ube2m, Snx33, Nub1, Gadd45a, Ptgs1, Lxn, Stambpl1, Smad3, Mark2, Ccng2, Eapp,
Spink13, Ctf1, Ezh1, Hebp1, Cenpl, Tbc1d10b, Akap6, Angptl7, Fn1, Xkrx, Ywhah, Cited2, Kctd5, Rc3h2, Nnmt, Qser1, Hmox1, Atl3, Abtb2, Ankrd13d, Taf1b, Lims1, Mtf2, Chpt1, Rpl11,
E2f8, Tmem139, Gsk3a, Cdc42bpg, Ube2d3, Ccni, Sgk1, Trim21, Gprin3, Adprh, Coq9, Jak2, Dkk3, Sav1, Rpl31, Rph3al, Pear1, Gdf15, Dbh, Prex2, Hoxa3, Rab2a, Cd7, Il1r1, Golph3l,
Usp2, F2r, Eml4, Uap1, C1s1, Celf1, Kat2b, Nfil3, Ms4a10, Galntl5, Snapin, Esyt2, Sdccag8, Serpine2, Ptpn12, Rnf141, Baz1b, Thrap3, Ccdc47, Fuca1, Trpm6, Nol11, Fkbp14, Mlxip, Sord, Xdh,
Pelp1, Iah1, Mos, Efemp1, L3mbtl3, Il6st, Rab31, Spire2, Rnf114, Masp1, Ccdc81, Tlcd2, Klf4, Ruvbl2, Gjb4, Osmr, Fbxw2, Riok2, Ranbp10, B4galt5, Casp3, Pitpnm2, Steap4, Adcy10, Wtap,
Tpst2, Slc75a1, Vapb, Spry4, Fgf23, P2ry13, Ak3, Sulf2, Fosl2, Cxcl17, Aak1, Ptpre, Ube2f, Zbtb38, Ywhag, Plin2, Rnf217, Col16a1, Adamtsl4, Tnrc18, Igfbp7, Nrip1, Tmbim1, Epyc, Kctd10,
Rbm12b1, Psmc6, Tor1aip1, Ube3a, Kcne4, Rab3ip, Slc39a1, Limk2, Alpi, Slc7a6, Junb, Cyp8b1, Adamts6, Tbrg1, Dhx33, Lman2l, Leprotl1, Slc2a1, Nnt, Fap, Fam186b, Dusp16, Rcn3, Agtpbp1, Emp1,
Tyro3, Ptgis, Per1

Study: PMID:21427703
